Organism: Mus musculus
Source: Enrichr library JASPAR PWM Mouse 2025
Set type: genes with a predicted binding motif of a transcription factor near the promoter
Resource: https://jaspar.elixir.no/

Genes (498):
6430548M08Rik, Aadacl4, Abca13, Abt1, Acod1, Acot1, Acox2, Ak1, Akap1, Akap11, Amdhd2, Ammecr1l, Angptl4, Ankrd24, Ap2b1, Ap5z1, Apex1, Arhgap12, Arhgap9, Armcx1, Asic1, Aspscr1, Atxn3, B3gnt2, Bag2,
Bax, Baz1b, Bbs5, Bcl2a1a, Bhlha15, Brat1, Bsg, Btbd9, Btg3, Btla, BUB1B-PAK6, C1qtnf2, Calhm3, Cbx8, Cby2, Cc2d1b, Ccdc116, Ccdc22, Ccdc73, Ccdc77, Ccdc9, Ccnd2, Ccne2, Ccrl2, Cd164,
Cd200r1, Cd24a, Cd300lf, Cdc37, Cdca2, Cdk4, Cdk6, Cdk7, Cecr2, Cep162, Cep295, Cep70, Cers6, CES2, Cfap20, Cfap57, Cfdp1, Chchd2l2, Chchd4, Chchd6, Chst14, Chsy1, Ciart, Clcc1, Clcn7,
Cmpk1, Cmtm6, Cnot6, Cops7a, Cplx3, Cracdl, Creb3l1, Csta1, Cstb, CTAG1B, Cthrc1, Ctnna3, Cul4a, Cuta, Cwc22, Cwc27, Cxcl3, Dazl, Dcaf13, Dcps, Dctn5, Dctpp1, Dcun1d4, Ddah1, Ddo,
Degs1, Dennd4b, Dhdds, Dhdh, Dhodh, Dhrs7, Dhx40, Dlx2, Dnajc11, Dnajc2, Dnajc5, Dnpep, Drg2, Dtymk, Dusp2, Dvl2, DYNLT2, Dyrk1b, Ebna1bp2, Efna1, Eid1, Eif1, Eif2b5, Eif3a, Eif5a2,
Elovl6, En1, Eno1, Entpd4, Ercc5, Etf1, Exosc1, Extl2, F2rl1, Fam114a1, Fam178b, Fam184b, Fancf, Fem1c, Fhip2a, Fkbp11, Fkbp8, Foxk1, Foxl1, Foxred2, Frem3, Fsaf1, Fzd7, Fzd9, G6pc3,
Galnt10, Galnt9, Ganab, Gapdh, Garem2, Gas2, Gcc2, Gcsh, Gdf9, Get3, Gigyf2, Gls2, Cycs, Gmppb, Gnl1, Gnpat, Gns, Golt1a, Gpr180, Gskip, Gsx2, Gtf2h1, GTF2IRD2B, H2ac4, H2al3,
H2bc13, Hacd3, Haus8, Hbq1a, Hdac2, Hdgf, Helt, Higd1a, Hmgcl, Hnrnpa1, Hnrnpd, Hnrnph2, Hook2, Hoxd1, Hpgd, Hps5, Hsd17b3, Hspa5, Hspa9, Hspbap1, Hspd1, Hspe1, Idi1, Ier3, Igf2bp3,
Igf2r, Il17b, Ilf3, Impdh2, Ino80, Inpp1, Insm1, Irak4, Itgad, Itgb3bp, Itpk1, Jmy, Jph1, Jpt2, Kansl2, Katnal1, Kcng1, Kcnh8, Kctd9, Kdelr2, Kdelr3, Kics2, Kiss1, Klf15, Klf9,
KRTAP4-3, KRTAP4-5, Kxd1, Lactb2, Lamp1, Las1l, Ldb2, Ldhd, Leprotl1, Lfng, LOC102724560, Lox, Lpar2, Lrig3, Lta4h, LY6S, Lztfl1, Mafk, Magi1, Map7, Matcap1, Mdn1, Med20, Mettl9, Mfsd1,
Mgll, Micu1, Mkks, Mllt10, Mogat2, MORC2, Mpp2, Mpp3, Mrpl50, Msantd5, Msi2, Mthfr, Mtres1, Mtx3, Musk, Mydgf, Myef2, Myzap, Nabp1, Napsa, Nat10, Nat8, Ncaph2, Ndrg4, Necab2,
Neil2, Nlrp3, Nme4, Nnt, Nol11, Nop2, Nrarp, Nrg4, Nrp1, Nubp2, Nup50, Nxf2, Oas1b, Or10ad1, OR2AK2, Or5b3, OR5K4, Osbpl1a, Osgep, Otogl, Oxct2a, Palb2, Pcbp1, Pcdhb4, Pcid2,
Pcnx4, Pdha2, Pdpk1, Pecr, Peds1, Per1, Pgm1, Pgrmc2, Phf20l1, Phf7, Picalm, Pigk, Pip4p1, Pkn1, Pla2g6, Plet1, Pln, Plod3, Poglut2, Pola1, Ppargc1b, Ppib, Ppp1r13l, Ppy, PRAMEF7,
Prdm4, Prdx5, Prelid3a, Prl, Prmt1, Proc, Prok2, Prr3, Prss41, Psmc2, Psmg1, Ptbp1, Ptges3l, Ptprs, Pus7l, PWWP4, Pzp2, Rab11fip1, Rab5a, Rad9a, Ralb, Ranbp2, Rasal1, Rcbtb1, Rhobtb3,
Rnaseh1, Rnf212, Rnf7, Rps6ka4, Rragb, Rragd, RSPH3, Rundc1, S100a11, S100a9, Sack1f, Sae1, Samd13, Satb2, Sbno1, Scfd2, Sde2, Sec16a, Sec22a, Seh1l, Sem1, Serpinb9, Sez6l2, Sgk3, Sipa1l3,
Sirt4, Sirt6, Slc15a4, Slc20a1, Slc22a16, Slc25a15, Slc25a22, Slc25a32, Slc25a36, Slc26a2, Slc30a7, Slc35g2, Slc35h1, Slc36a1, Slc51a, Slc61a1, Slc6a15, Slc7a2, Slc7a5, Slx4ip, Smarcc2, Smim24, Smim30, Smim40, Smyd2,
Snapc1, Snrpa, Snu13, Sox8, Spata6l, Spcs3, Spidr, SPIN2B, Spop, Sppl3, SSX4B, St3gal5, Stac3, Stk39, Stmn1, Stub1, Sugt1, Sult2b1, Sycp1, Sycp3, Taf1c, Taf4b, Taf7l, TAS2R13, Tasp1,
Tbc1d13, Tbkbp1, Tceal6, Tcl1, Telo2, Tfdp1, Thada, Timm21, Timm8a1, Tle1, Tlr1, Tmbim6, Tmc6, Tmed2, Tmem109, Tmem147, Tmem169, Tmem214, Tmem215, Tmem243, Tmem266, Tmem43, Tmem97, Tmt1a, Tnfaip3,
Tnpo2, Top1, Trappc5, Trim43b, Trmo, Tsr1, Txndc12, Tyw3, Ubap2l, Ube2b, Ube2q1, Ube2z, Uqcrq, Usp14, Usp28, Usp4, Vamp2, Vapa, Vapb, VN1R5, Vps26a, Vstm4, WASHC2C, Wdcp, Wdr77,
Wdr88, Wdsub1, Wee1, Wnt2b, Yap1, Ybx3, Zdhhc16, Zeb2, Zfand6, Zfp775, Zfpm1, Zfr2, Zmym6, ZNF189, ZNF34, ZNF429, ZNF510, ZNF713, ZNF724, ZNF747, ZNF845, ZNF892, Znrf3

Gene set: ARNT
